# mitral valve morphogenesis (GO:0003183)

Organism: Rattus norvegicus
Source: miEAA, GO Annotations indirect mature

microRNAs (10):
rno-miR-30c-5p, rno-miR-130a-3p, rno-miR-99a-5p, rno-miR-494-3p, rno-miR-30e-5p, rno-miR-30b-5p, rno-miR-30a-5p, rno-miR-203a-3p, rno-miR-290, rno-miR-382-5p
